Organism: Rattus norvegicus
Source: Alliance of Genome Resources disease annotations
Evidence codes: IEA electronic annotation

Associated genes (1):
- Cib2 (calcium and integrin binding family member 2): implicated via orthology, IEA based on CIB2 (Hsa), Cib2 (Mmu)

Disease: autosomal recessive nonsyndromic deafness 48
An autosomal recessive nonsyndromic deafness that has material basis in mutation in the CIB2 gene on chromosome 15q25.
Identifier: DOID:0110505
Synonyms: autosomal recessive deafness 48; AUTOSOMAL RECESSIVE NONSYNDROMIC HEARING LOSS 48; DFNB48
Parent terms: is a autosomal recessive nonsyndromic deafness
